Gene set: MAP3K4 human kinase ARCHS4 coexpression
Species: Homo sapiens
Database: Enrichr library ARCHS4 Kinases Coexp
Set type: genes whose expression correlates most with the named gene across public RNA-seq samples
Resource: http://amp.pharm.mssm.edu/archs4

Genes (299):
ABCB10P4 AC004754.3 AC104131.1 ACLY ACSM5P1 ADAR ADGRA3 AFF1 AFG3L2 AHCTF1 AKAP13 AMHR2 ANAPC1 ANKHD1 ANKRD6 APOL4 AQR ARFGEF1 ARHGAP19 ARL5B ASCC3 ASPM ATL3 ATM ATP11B
BAZ1B BIRC6 BLTP1 BPTF BRWD3 BTAF1 BTNL2 BUB1 BUB1B CAMKMT CCDC42 CCNA2 CDK12 CDYL CEP192 CEP350 CEP85 CHD4 CHD8 CHML CIMAP1A CKAP5 CLCN3 CLEC18A CLEC18B
CLTC CNOT1 CPED1 CSNK2A2 CTDSPL2 DARS2 DCP2 DDB1 DDI2 DDX17 DDX21 DDX3X DERL1 DIP2B DMXL1 DNAJC13 DNHD1 DNMT3B DOCK1 DSCR4 DYRK1A ECPAS EIF3A EIF4B EML4
EPG5 ETF1 ETNK2 F8 FBXL7 FBXO30 G3BP1 G6PC2 GAB4 GART GCN1 GOLGA4 GS1-600G8.4 HAPSTR1 HEATR1 HECTD1 HELZ HERC1 HERC2 HNRNPA2B1 HNRNPU HSD17B4 HSP90B1 HTT HUWE1
IARS1 ICE1 IGF2BP1 IGF2BP3 IMPA1 INHA IPO5 IPO7 IPO8 ISYNA1 ITCH KCTD3 KDM1A KDM3B KIF11 KIF14 KIF2C KNTC1 KPNB1 LARP1 LARS1 LGR4 LIMS2 LIN28A LMAN1
LMNB1 LONRF1 LRBA LRPPRC LUM MACF1 MAN2A1 MAPK1 MAPK6 MDC1 MED28 MGA MIB1 MIS12 MSH2 MSH6 MTHFD1L MTOR MYSM1 NAA50 NCAPD3 NCAPG NFRKB NPC1L1 NR2C2
NRDC NSD1 NUFIP2 NUP133 NUP153 NUP155 NUP205 NUP214 NUP50 ORC1 OTUD4 OTULIN PABPC1 PAICS PARPBP PDK3 PDS5A PGAM1P2 PHF3 PHIP PHTF2 PICALM PIK3C2A PITRM1 POLA1
POLR3E PPP4R3A PRDM4 PREX2 PRKDC PRPF38A PRPF8 PRSS53 PSME4 PTAR1 PTBP3 PTPN11 PTPN13 PUM2 QSER1 RAB3GAP1 RAB3GAP2 RALGAPB RANBP2 RBM12 RCC2 RFESD RIF1 RLIM RNF169
RP1-130H16.18 RP1-206D15.5 RP11-392E22.5 RP11-392E22.9 RP11-429P3.2 RPL23AP47 RTTN RYK SACS SAGE1 SCAF8 SERBP1 SERPINA5 SETD2 SETD5 SETX SF3A3 SF3B1 SFPQ SLC5A3 SLF2 SLK SMAD4 SMARCC1 SMC4
SMG1 SMYD2 SP1 SP3 SPATA9 SRSF1 SS18 STRN SUPT16H SYNE2 TAOK1 TASOR2 THADA THNSL1 TICRR TJP1 TJP2 TLK2 TMEM26 TMPO TNPO1 TNRC6A TOE1 TOGARAM1 TOPBP1
TPR TPX2 TRAPPC10 TRIM71 TRIP12 TRRAP TTLL12 UACA UBE3C UBE4B UBR4 UBR5 UGGT1 UHMK1 UNC119B URB1 USO1 USP24 USP28 USP34 USP45 USP6NL USP7 UTP14C UTRN
VCL VPS13A VPS13C VPS13D VWA8 VWDE WAPL WDHD1 WDR33 WRN XPO1 XPO4 XPO5 XRCC5 YES1 ZBED6 ZBTB2 ZBTB40 ZBTB49 ZDBF2 ZMYM4 ZNF24 ZNF761 ZZZ3
